VHLL
Homo sapiens, miEAA, miRTarBase mature

microRNAs (70):
hsa-miR-767-5p hsa-miR-1245a hsa-miR-6513-3p hsa-miR-4794 hsa-miR-367-3p hsa-miR-182-3p hsa-miR-4735-5p hsa-miR-664a-5p hsa-miR-6083 hsa-miR-6860 hsa-miR-4325 hsa-miR-6849-3p hsa-miR-6813-5p hsa-miR-6512-3p hsa-miR-6086 hsa-miR-590-3p hsa-miR-363-3p hsa-miR-6848-3p hsa-miR-134-3p hsa-miR-7114-5p hsa-miR-6499-3p hsa-miR-5589-3p hsa-miR-508-5p hsa-miR-25-3p hsa-miR-4775
hsa-miR-92a-3p hsa-miR-338-3p hsa-miR-5011-5p hsa-miR-5189-5p hsa-miR-203a-5p hsa-miR-661 hsa-miR-6511a-5p hsa-miR-766-3p hsa-miR-6807-5p hsa-miR-8079 hsa-miR-6856-5p hsa-miR-6085 hsa-miR-1285-3p hsa-miR-939-3p hsa-miR-4537 hsa-miR-3179 hsa-miR-612 hsa-miR-7703 hsa-miR-152-5p hsa-miR-190a-3p hsa-miR-6516-5p hsa-miR-3976 hsa-miR-1827 hsa-miR-597-3p hsa-miR-377-5p
hsa-miR-4738-3p hsa-miR-3145-5p hsa-miR-1910-3p hsa-miR-6720-5p hsa-miR-32-5p hsa-miR-1277-5p hsa-miR-3664-5p hsa-miR-411-5p hsa-miR-500a-3p hsa-miR-2467-3p hsa-miR-455-3p hsa-miR-6843-3p hsa-miR-4257 hsa-miR-196a-3p hsa-miR-4530 hsa-miR-6758-5p hsa-miR-7845-5p hsa-miR-3187-5p hsa-miR-92b-3p hsa-miR-3154
